Gene set: Paramyotonia congenita
Species: Homo sapiens
Database: Enrichr library Rare Diseases GeneRIF Gene Lists
Set type: genes associated with a disease
Resource: https://www.ncbi.nlm.nih.gov/gene/about-generif

Genes (109):
SOD1, MSH3, LAMA2, DTNBP1, SRA1, DDX5, NKX2-5, FKBP8, CCND3, PCBP2, MYOM1, MTM1, VAPB, RBFOX1, TNNT1, MSTN, CACNA1S, GGT1, PRKCA, ZNF37A, CLCN1, MIR31, ATXN8OS, STAU1, SRC,
MEF2C, LEP, STAC3, PLCB1, CRBN, ABLIM1, AR, FMR1, INSR, CDKN2A, CELF2, TCF4, NEDD4, TPM3, ATXN3, RAN, ANO5, DDB1, SYNM, LDB3, MYH7B, LYN, BIN1, KCNQ1, PDLIM3,
TNF, MIR141, MIR206, CUL4A, HSP90B1, ADIPOQ, KCNE3, KCNMA1, MYEF2, KCNN3, CELF1, DM1-AS, SLC1A2, ITGA7, HTT, DTNA, DMPK, SCN4A, ATP2A1, SPEN, SRSF4, PRRT2, MTMR1, DICER1, ATN1,
SCN5A, CNBP, CAT, FXN, MBNL2, PRKAA1, MTOR, SLITRK1, MBNL3, SYNC, MYH14, MIR1-1, CUL4B, FCGRT, GSK3B, PRKCB, TPM2, MIR1-2, VCP, PCSK9, SCN9A, BGN, HSPG2, ACTA1, KY,
AKT1, TNNT3, DMD, PTBP1, RYR1, MBNL1, ATXN1, MYH2, MAPT
